Gene set: AVE-9633
Species: Homo sapiens
Database: Harmonizome dataset DGIdb Drug Targets 2026
Link: https://dgidb.org/results?searchType=drug&searchTerms=AVE-9633
Set type: drug
Association: protein-drug associations by data aggregation and curation
Measurement: association by data aggregation

Genes (16):
CD33 TUBA1C TUBB2B TUBA3E TUBA3C TUBB4A TUBA4A TUBB3 TUBB6 TUBB8 TUBA1B TUBB4B TUBA1A TUBB2A TUBB1 TUBB
